MIR22HG
Homo sapiens, miEAA, NPInter precursor

microRNAs (10):
hsa-mir-3137, hsa-mir-6124, hsa-mir-4453, hsa-mir-4498, hsa-mir-612, hsa-mir-658, hsa-mir-196a-2, hsa-mir-421, hsa-mir-320a, hsa-mir-6838
